Organism: Homo sapiens
Source: Harmonizome dataset GeneRIF Biological Term Annotations
Set type: biological term
Association: gene-biological term associations from literature-supported statements describing functions of genes
Measurement: association by literature curation

Genes (25):
- SELP (selectin P)
- DRD2 (dopamine receptor D2)
- F2 (coagulation factor II, thrombin)
- F7 (coagulation factor VII)
- PRSS3 (serine protease 3)
- KLK14 (kallikrein related peptidase 14)
- SNCA (synuclein alpha)
- PF4 (platelet factor 4)
- F2R (coagulation factor II thrombin receptor)
- SERPINE1 (serpin family E member 1)
- TNF (tumor necrosis factor)
- F3 (coagulation factor III, tissue factor)
- P2RY12 (purinergic receptor P2Y12)
- KLK8 (kallikrein related peptidase 8)
- LRRK2 (leucine rich repeat kinase 2)
- C1QA (complement C1q A chain)
- NGFR (nerve growth factor receptor)
- PLG (plasminogen)
- F2RL2 (coagulation factor II thrombin receptor like 2)
- F2RL1 (F2R like trypsin receptor 1)
- PROC (protein C, inactivator of coagulation factors Va and VIIIa)
- NUCLEOLIN (nucleolin multifunctional protein)
- F2RL3 (F2R like thrombin or trypsin receptor 3)
- GABRA1 (gamma-aminobutyric acid type A receptor subunit alpha1)
- FADD (Fas associated via death domain)

Set: pars
